Organism: Homo sapiens
Source: Harmonizome dataset GeneRIF Biological Term Annotations
Set type: biological term
Association: gene-biological term associations from literature-supported statements describing functions of genes
Measurement: association by literature curation

Genes (3):
RIGI IFNL3 PLSCR1

Gene list: ddx58
DEAD (Asp-Glu-Ala-Asp) box polypeptide 58. DEAD box proteins, characterized by the conserved motif Asp-Glu-Ala-Asp (DEAD), are putative RNA helicases which are implicated in a number of cellular processes involving RNA binding and alteration of RNA secondary structure. This gene encodes a protein containing RNA helicase-DEAD box protein motifs and a caspase recruitment domain (CARD). It is involved in viral double-stranded (ds) RNA recognition and the regulation of immune response. [provided by RefSeq, Jul 2008] (NCBI Entrez Gene Database, 23586)
